# Meesmann corneal dystrophy 2

Organism: Homo sapiens
Source: Alliance of Genome Resources disease annotations
Evidence codes: IAGP association of genotype and phenotype

A Messmann corneal dystrophy that is characterized by fragility of the anterior corneal epithelium and the presence of intraepithelial microcysts and that has material basis in heterozygous mutation in the KRT3 gene on chromosome 12q13.

Associated genes (1):
- KRT3 (keratin 3): implicated, IAGP

Identifier: DOID:0080671
Synonyms: MECD2
Parent terms: is a autosomal dominant disease; is a Meesmann corneal dystrophy
